Gene set: Cardiac Fibrosis MP:0003141
Species: Mus musculus
Database: Enrichr library MGI Mammalian Phenotype Level 4 2024
Set type: genes associated with a phenotype
Resource: http://www.informatics.jax.org/

Genes (110):
- Aars1 (alanyl-tRNA synthetase 1)
- Abcg5 (ATP binding cassette subfamily G member 5)
- Acadl (acyl-Coenzyme A dehydrogenase, long-chain)
- Acadm (acyl-Coenzyme A dehydrogenase, medium chain)
- Ace2 (angiotensin converting enzyme 2)
- Ackr3 (atypical chemokine receptor 3)
- Agtr1a (angiotensin II receptor, type 1a)
- Agtr2 (angiotensin II receptor, type 2)
- Ahr (aryl-hydrocarbon receptor)
- Ank2 (ankyrin 2, brain)
- Apex1 (apurinic/apyrimidinic endonuclease 1)
- Asxl3 (ASXL transcriptional regulator 3)
- Atp2a2 (ATPase, Ca++ transporting, cardiac muscle, slow twitch 2)
- Cacna1h (calcium channel, voltage-dependent, T type, alpha 1H subunit)
- Camk2n1 (calcium/calmodulin-dependent protein kinase II inhibitor 1)
- Cap2 (cyclase associated actin cytoskeleton regulatory protein 2)
- Cav1 (caveolin 1, caveolae protein)
- Cav3 (caveolin 3)
- Chd2 (chromodomain helicase DNA binding protein 2)
- Cnot3 (CCR4-NOT transcription complex, subunit 3)
- Coq9 (coenzyme Q9)
- Cryab (crystallin, alpha B)
- Csrp3 (cysteine and glycine-rich protein 3)
- Cyp11b1 (cytochrome P450, family 11, subfamily b, polypeptide 1)
- Des (desmin)
- Dmd (dystrophin, muscular dystrophy)
- Dsc2 (desmocollin 2)
- Dsg2 (desmoglein 2)
- Dsp (desmoplakin)
- Dtna (dystrobrevin alpha)
- Dusp14 (dual specificity phosphatase 14)
- Egfr (epidermal growth factor receptor)
- Egr1 (early growth response 1)
- Entpd1 (ectonucleoside triphosphate diphosphohydrolase 1)
- F10 (coagulation factor X)
- F7 (coagulation factor VII)
- Fbn1 (fibrillin 1)
- Fbxw5 (F-box and WD-40 domain protein 5)
- Fhl2 (four and a half LIM domains 2)
- Fxn (frataxin)
- Gja1 (gap junction protein, alpha 1)
- Gys1 (glycogen synthase 1, muscle)
- Hadhb (hydroxyacyl-CoA dehydrogenase trifunctional multienzyme complex subunit beta)
- Hbegf (heparin-binding EGF-like growth factor)
- Hey2 (hairy/enhancer-of-split related with YRPW motif 2)
- Hmox1 (heme oxygenase 1)
- Hopx (HOP homeobox)
- Inpp5f (inositol polyphosphate-5-phosphatase F)
- Klf5 (Kruppel-like transcription factor 5)
- Kras (Kras proto-oncogene, GTPase)
- Lamp2 (lysosomal-associated membrane protein 2)
- Ldb3 (LIM domain binding 3)
- Lemd2 (LEM domain containing 2)
- Lmna (lamin A)
- Mapk8 (mitogen-activated protein kinase 8)
- Med30 (mediator complex subunit 30)
- Mir214 (microRNA 214)
- Mir22 (microRNA 22)
- Mlip (muscular LMNA-interacting protein)
- Mmp9 (matrix metallopeptidase 9)
- Mybpc3 (myosin binding protein C, cardiac)
- Myh6 (myosin, heavy polypeptide 6, cardiac muscle, alpha)
- Myl2 (myosin, light polypeptide 2, regulatory, cardiac, slow)
- Myzap (myocardial zonula adherens protein)
- Nckap1l (NCK associated protein 1 like)
- Ndufs6 (NADH:ubiquinone oxidoreductase core subunit S6)
- Nexn (nexilin)
- Nol3 (nucleolar protein 3 (apoptosis repressor with CARD domain))
- Nppb (natriuretic peptide type B)
- Obscn (obscurin, cytoskeletal calmodulin and titin-interacting RhoGEF)
- Pdcd1 (programmed cell death 1)
- Pdgfrb (platelet derived growth factor receptor, beta polypeptide)
- Pdlim3 (PDZ and LIM domain 3)
- Pnpla2 (patatin-like phospholipase domain containing 2)
- Ppara (peroxisome proliferator activated receptor alpha)
- Ppp1r13l (protein phosphatase 1, regulatory subunit 13 like)
- Ptgs2 (prostaglandin-endoperoxide synthase 2)
- Ptpn11 (protein tyrosine phosphatase, non-receptor type 11)
- Raf1 (Raf1 proto-oncogene, serine/threonine kinase)
- Rangrf (RAN guanine nucleotide release factor)
- Rassf1 (Ras association (RalGDS/AF-6) domain family member 1)
- Rbm20 (RNA binding motif protein 20)
- Rbpj (recombination signal binding protein for immunoglobulin kappa J region)
- Rere (arginine glutamic acid dipeptide (RE) repeats)
- Rit1 (Ras-like without CAAX 1)
- Rrm2b (ribonucleotide reductase M2 B (TP53 inducible))
- Ryr2 (ryanodine receptor 2, cardiac)
- Scn5a (sodium channel, voltage-gated, type V, alpha)
- Serpine1 (serine (or cysteine) peptidase inhibitor, clade E, member 1)
- Sgca (sarcoglycan, alpha (dystrophin-associated glycoprotein))
- Sgcb (sarcoglycan, beta (dystrophin-associated glycoprotein))
- Sgcd (sarcoglycan, delta (dystrophin-associated glycoprotein))
- Sgcg (sarcoglycan, gamma (dystrophin-associated glycoprotein))
- Sirt7 (sirtuin 7)
- Slc6a4 (solute carrier family 6 (neurotransmitter transporter, serotonin), member 4)
- Sod2 (superoxide dismutase 2, mitochondrial)
- Sos1 (SOS Ras/Rac guanine nucleotide exchange factor 1)
- Synm (synemin, intermediate filament protein)
- Tcap (titin-cap)
- Thbs4 (thrombospondin 4)
- THUMPD3-AS1
- Timp3 (tissue inhibitor of metalloproteinase 3)
- Tlr7 (toll-like receptor 7)
- Tnf (tumor necrosis factor)
- Trex1 (three prime repair exonuclease 1)
- Txndc5 (thioredoxin domain containing 5)
- Vav2 (vav guanine nucleotide exchange factor 2)
- Vav3 (vav guanine nucleotide exchange factor 3)
- Vdr (vitamin D (1,25-dihydroxyvitamin D3) receptor)
- Xirp1 (xin actin-binding repeat containing 1)
